# High anterior hairline

Organism: Homo sapiens
Source: DisGeNET, all sources
Class: Finding

Score 0.1 to 0.3 (25):
DLX4, FGD1, LETM1, MEIS2, PEX1, PEX6, SOS1, NSD2, NELFA, CNTNAP1, CCNK, NRXN1, CWC27, STAG2, ADNP, SIN3A, CNTNAP2, SETD2, WNT4, ZC4H2, IFIH1, NSD1, THOC6, TBL1XR1, SLC9A7

UMLS: C3276036
